Relations of Homo sapiens AMIGO3 in MSigDB transcription factor motif sets, through Pathway Commons

AMIGO3 has its expression controlled by NKX2-1; POU2F1; SP1.